# PRDX1

Organism: Homo sapiens
Source: Harmonizome dataset Pathway Commons Protein-Protein Interactions
Set type: interacting protein
Association: protein-protein associations from low-throughput or high-throughput protein-protein interaction data
Measurement: association by data aggregation

peroxiredoxin 1. This gene encodes a member of the peroxiredoxin family of antioxidant enzymes, which reduce hydrogen peroxide and alkyl hydroperoxides. The encoded protein may play an antioxidant protective role in cells, and may contribute to the antiviral activity of CD8(+) T-cells. This protein may have a proliferative effect and play a role in cancer development or progression. Four transcript variants encoding the same protein have been identified for this gene. [provided by RefSeq, Jan 2011] (NCBI Entrez Gene Database, 5052)

Genes (1759):
AAK1, AAMP, AARS1, ABAT, ABCD3, ABCE1, ABCF1, ABL1, ABLIM1, ABLIM3, ACAA1, ACAA2, ACACA, ACACB, ACAD9, ACADM, ACAT1, ACLY, ACO2, ACOT8, ACOT9, ACOX1, ACP1, ACSL4, ACSM3,
ACSS2, ACTA2, ACTB, ACTBL2, ACTC1, ACTG1, ACTG2, ACTL6A, ACTN1, ACTN4, ACTR2, ACTR3, ADAMTSL4, ADH5, ADRM1, AFDN, AGFG1, AGK, AGL, AGO1, AGO2, AGO3, AGO4, AGR2, AGRN,
AHCY, AHNAK, AHSA1, AIFM1, AIMP1, AIMP2, AK2, AKAP1, AKAP11, AKAP9, AKR7A2, ALB, ALDH1B1, ALDH2, ALDH3A2, ALDH9A1, ALDOA, ALDOC, ALYREF, AMPD1, ANAPC1, ANAPC10, ANGPT2, ANK2, ANKAR,
ANKFY1, ANKHD1, ANKRD17, ANP32A, ANP32B, ANPEP, ANXA1, ANXA11, ANXA2, ANXA4, ANXA5, ANXA6, ANXA7, AP1B1, AP2A1, AP2A2, AP2B1, AP2M1, AP2S1, AP3D1, AP3S1, APEX1, APOB, APOBEC3B, APOE,
APRT, AR, ARAP1, ARCN1, ARF1, ARF4, ARF5, ARFGEF2, ARG1, ARHGAP1, ARHGDIB, ARL2, ARPC1A, ARPC2, ARPC3, ARPC4, ARPC5, ARRB1, ASAH1, ASNS, ASPH, ATAD3A, ATG16L1, ATG3, ATG4A,
ATG4B, ATG7, ATIC, ATP1A1, ATP1A2, ATP2A2, ATP5F1A, ATP5F1B, ATP5F1C, ATP5ME, ATP5MG, ATP5PO, ATP6V1B2, ATP6V1G2, ATP6V1H, ATXN2L, AURKA, AURKB, AZGP1, AZI2, BABAM2, BAG2, BAG4, BAG6, BASP1,
BCAP31, BCAS2, BCKDHA, BCL2L2-PABPN1, BCLAF1, BEND5, BIN1, BMP2K, BOLA2, BPNT1, BRIX1, BTRC, BUB3, BYSL, BZW1, BZW2, C10orf90, C11orf58, C18orf32, C1QBP, C8orf33, CAB39, CACYBP, CAD, CALB1,
CALCOCO2, CALM1, CALML5, CALR, CALU, CAMK1D, CAMK2D, CAMK2G, CAMKK2, CAND1, CANX, CAPG, CAPN1, CAPNS1, CAPRIN1, CAPZA1, CAPZA2, CAPZB, CARM1, CASP3, CAT, CAVIN1, CBL, CBLB, CBR1,
CBR3, CBS, CBX3, CCDC22, CCM2L, CCNT1, CCT2, CCT3, CCT4, CCT5, CCT6A, CCT7, CCT8, CD2AP, CD59, CD9, CDC37, CDC42, CDC5L, CDC73, CDCA4, CDIPT, CDK1, CDK2, CDK3,
CDK4, CDK5, CDSN, CEP290, CEP43, CES2, CFL1, CFL2, CHCHD3, CHD4, CHLSN, CHMP2A, CHMP4B, CHTOP, CIRBP, CIZ1, CKAP4, CKB, CKM, CKMT1A, CLEC4G, CLIC1, CLINT1, CLPX, CLTA,
CLTC, CLTCL1, CNBP, CNDP2, CNN3, CNOT1, CNTNAP2, COA6, COASY, COG1, COG4, COG6, COL8A1, COPA, COPB1, COPB2, COPE, COPG1, COPG2, COPS2, COPS3, COPS4, COPS5, COPS6, COPS7A,
COPS7B, COPS8, COPZ1, CORO1B, CORO1C, COXFA4, CPAP, CPLX1, CPOX, CPSF1, CPSF6, CPSF7, CRISPLD2, CRKL, CS, CSE1L, CSNK1A1, CSNK1A1L, CSNK2A1, CSNK2A2, CSNK2B, CSTA, CSTB, CTPS1, CTSA,
CTSD, CTSH, CTTN, CUL1, CUL2, CUL3, CUL4A, CUL4B, CUL5, CUL9, CYB5R4, CYCS, CYFIP1, CYP2C8, CYP4Z2P, DAB2, DAGLB, DAP3, DAPK3, DARS1, DARS2, DAZAP1, DBN1, DBT, DCD,
DCPH1, DCTN2, DCUN1D1, DDAH1, DDB1, DDOST, DDR1, DDX1, DDX17, DDX18, DDX20, DDX21, DDX24, DDX27, DDX39B, DDX3X, DDX3Y, DDX4, DDX41, DDX42, DDX5, DDX6, DECR1, DENND3, DGAT2L7P,
DHX15, DHX29, DHX30, DHX36, DHX57, DHX8, DHX9, DIAPH1, DIMT1, DKC1, DLAT, DLD, DLST, DNAAF4, DNAAF5, DNAJA1, DNAJA2, DNAJA3, DNAJB1, DNAJB11, DNAJC10, DNAJC13, DNAJC7, DNM1, DNM1L,
DNM2, DNPH1, DOCK7, DOK1, DOK7, DPF2, DPYSL2, DRC4, DRG1, DSC1, DSC2, DSG1, DSG4, DSP, DST, DSTN, DTD1, DTYMK, DUT, DYNC1H1, DYNC1I2, DYNC1LI1, DYNC1LI2, DYNLL1, EBNA1BP2,
ECH1, ECPAS, EDC4, EEA1, EEF1A1, EEF1A1P5, EEF1A2, EEF1B2, EEF1D, EEF1E1, EEF1G, EEF2, EFHD2, EFTUD2, EGFR, EHD1, EIF2AK2, EIF2S1, EIF3A, EIF3B, EIF3C, EIF3D, EIF3E, EIF3F, EIF3G,
EIF3H, EIF3I, EIF3K, EIF3L, EIF4A1, EIF4A3, EIF4B, EIF4E, EIF4G1, EIF4G2, EIF4G3, EIF4H, EIF5A, EIF5A2, EIF6, ELAVL1, ELMO1, ELP1, EMD, ENO1, ENO2, ENO3, EPB41L2, EPDR1, EPN1,
EPPK1, EPRS1, EPS15, ERC2, ERH, ESD, ESYT1, ETF1, ETFA, EWSR1, EXOC1, EXOC4, EXOSC1, EXOSC10, EXOSC2, EXOSC3, EXOSC4, EXOSC9, EZR, F7, F8, FAM120A, FAM91A1, FANCD2, FANCI,
FAR1, FARSB, FASN, FAU, FBL, FBXO2, FBXO22, FCHO2, FER, FERMT2, FERMT3, FH, FIG4, FIS1, FKBP1A, FKBP4, FKBP8, FLCN, FLG, FLG2, FLII, FLNA, FLNB, FLNC, FLOT1,
FN1, FNIP1, FNTB, FOXK1, FOXK2, FSCN1, FTO, FTSJ3, FUBP1, FUBP3, FUS, FYCO1, G3BP1, G3BP2, G6PD, GABARAP, GABARAPL1, GABARAPL2, GAK, GALK1, GANAB, GAPDH, GAR1, GARS1, GART,
GCN1, GDI1, GDI2, GEMIN2, GEMIN4, GEMIN5, GFAP, GGH, GLA, GLMN, GLO1, GLRX3, GM2A, GMDS, GMFB, GMPPA, GMPS, GNAI1, GNB1, GNB1L, GNE, GNL3, GOLGA2, GOLGB1, GOT1,
GPA33, GPC4, GPC6, GPI, GPN1, GPRC5A, GRB10, GRB2, GRPEL1, GRSF1, GRWD1, GSK3A, GSK3B, GSN, GSTK1, GSTM1, GSTM3, GSTP1, GTF2B, GTF2I, GTF3C3, GTF3C4, GTPBP4, GUCY2F, GUK1,
GYG1, GYS1, H1-0, H1-1, H1-10, H1-2, H1-4, H1-5, H2AC19, H2AC4, H2AZ2, H2BC11, H2BC13, H2BC21, H2BC9, H3-4, H3C2, H4C6, HACD3, HADH, HADHA, HADHB, HAT1, HAX1, HBA2,
HBD, HBE1, HBG1, HBG2, HBZ, HCFC1, HCFC2, HDAC1, HDAC6, HDHD5, HEATR1, HEBP1, HEBP2, HECTD1, HERC2, HIP1R, HIRIP3, HK2, HLA-B, HMGB1, HMGB2, HNRNPA0, HNRNPA1, HNRNPA2B1, HNRNPA3,
HNRNPAB, HNRNPC, HNRNPCL1, HNRNPD, HNRNPDL, HNRNPF, HNRNPH1, HNRNPH2, HNRNPH3, HNRNPK, HNRNPL, HNRNPM, HNRNPR, HNRNPU, HNRNPUL1, HNRNPUL2, HP1BP3, HPRT1, HRNR, HSD17B10, HSD17B4, HSDL2, HSP90AA1, HSP90AA2P, HSP90AB1,
HSP90AB2P, HSP90B1, HSPA1B, HSPA1L, HSPA4, HSPA4L, HSPA5, HSPA6, HSPA7, HSPA8, HSPA9, HSPB1, HSPD1, HSPE1, HSPH1, HTATSF1, HTRA1, HUWE1, HYOU1, IARS1, IDH1, IDH2, IDS, IGF2BP1, IGF2BP2,
IGF2BP3, IGF2R, IGHG1, IGHG2, IGHM, IGKV1-5, IKBKE, ILF2, ILF3, IMMT, IMPDH2, INPP4B, INPPL1, IPO4, IPO5, IPO7, IPO8, IQCB1, IQGAP1, IQGAP2, IQGAP3, IQSEC1, IRF3, IRGQ, IRS4,
ISG15, IST1, ITGA11, ITGA4, ITGA5, ITGB1, ITGB4, ITPR3, JAK1, JUN, JUP, KARS1, KBTBD6, KCNH2, KEAP1, KHDRBS1, KHSRP, KIF2C, KIF5B, KLB, KLC4, KLHL12, KNDC1, KNTC1, KPNA2,
KPNB1, KRT1, KRT10, KRT13, KRT14, KRT15, KRT16, KRT17, KRT18, KRT19, KRT2, KRT24, KRT27, KRT3, KRT31, KRT32, KRT33B, KRT35, KRT4, KRT5, KRT6A, KRT6B, KRT6C, KRT7, KRT71,
KRT73, KRT75, KRT76, KRT77, KRT78, KRT8, KRT80, KRT81, KRT82, KRT85, KRT9, KTN1, KYAT3, KYNU, LAMB2, LANCL1, LAP3, LARP1, LARP4B, LARS1, LASP1, LCK, LDHA, LDHAL6A, LDHB,
LETM2, LGALS1, LGALS3BP, LGALS4, LGALS7B, LGMN, LIMA1, LIN7A, LLGL1, LMNA, LMO7, LONP1, LOX, LPCAT2, LRPPRC, LRRC15, LRRC47, LRRC59, LRRFIP2, LSM12, LSM2, LSM3, LTN1, LTV1, LUC7L,
LUC7L2, LUZP1, LYAR, LYPLA1, LYPLA2, LYZ, MACC1, MACF1, MACROD1, MACROH2A1, MAG, MAGOH, MALT1, MAN1B1, MAP1A, MAP1B, MAP1LC3A, MAP1LC3B, MAP1S, MAP2, MAP3K11, MAP4, MAP7, MAP7D1, MAPK1,
MAPK14, MAPK3, MAPK8, MAPRE1, MARCKS, MARK1, MARK2, MARK3, MARK4, MARS1, MAT2A, MATR3, MBNL1, MCCC1, MCCC2, MCM2, MCM3, MCM4, MCM5, MCM6, MCM7, MDH1, MDH2, MDM2, MDN1,
MED14, MELK, MEMO1, MET, METTL1, MIF, MINPP1, MKI67, MLEC, MMP2, MOB1A, MOB1B, MOGS, MOV10, MPG, MPP2, MPRIP, MRE11, MROH1, MRPL12, MRPL16, MRPL19, MRPL43, MRPS11, MRPS14,
MRPS22, MRPS23, MRPS27, MRTO4, MSH6, MSI2, MSN, MSR1, MTAP, MTHFD1, MTHFD1L, MTPN, MTREX, MTRNR2L1, MVB12A, MVP, MX1, MYBBP1A, MYC, MYCBP, MYCBP2, MYD88, MYH10, MYH11, MYH14,
MYH9, MYL12A, MYL12B, MYL4, MYL6, MYL6B, MYO18A, MYO1A, MYO1B, MYO1C, MYO1E, MYO1F, MYO3B, MYO6, NAA15, NAA38, NACA, NADSYN1, NAP1L1, NAP1L4, NAPA, NAT10, NBR1, NCBP1, NCKAP1,
NCOA5, NCOA7, NDUFA2, NDUFS1, NDUFS3, NEDD4, NEDD8, NEFM, NEK1, NEK9, NEXN, NFKB1, NHERF1, NIF3L1, NIP7, NIPSNAP1, NIPSNAP2, NKRF, NME1, NME2, NOC3L, NOM1, NONO, NOP2, NOP56,
NPEPPS, NPM1, NQO1, NQO2, NSDHL, NSMAF, NSUN2, NTPCR, NUAK1, NUCLEOLIN, NUDC, NUDT1, NUDT16L1, NUDT21, NUDT3, NUFIP2, NUMA1, NUP155, NUP188, NUP205, NUP210, NUP214, NUP88, NUP93, NXF1,
OAT, OCIAD2, OGT, OLA1, OPA1, OSBP, OTUB1, OXCT1, OXSR1, P4HB, PABPC1, PABPC4, PABPN1, PACS1, PAFAH1B1, PAFAH1B3, PAICS, PAIP2, PALM2AKAP2, PARK7, PARP1, PAWR, PBK, PC, PCBD1,
PCBP1, PCBP2, PCCA, PCCB, PCK2, PCM1, PCMT1, PCNA, PCP4, PCP4L1, PDCD10, PDCD6, PDCD6IP, PDE4DIP, PDHA1, PDHB, PDIA3, PDIA4, PDIA6, PDLIM7, PDPK1, PDXK, PEA15, PEBP1, PEF1,
PFDN2, PFKFB2, PFKL, PFKM, PFKP, PFN1, PFN2, PGAM1, PGAM2, PGAM5, PGD, PGK1, PGM2, PHB1, PHB2, PHGDH, PHLDB3, PI4KA, PIGK, PIK3R2, PIM1, PIN1, PIP, PIP4K2C, PKLR,
PKM, PKN1, PKN2, PKP1, PLA2G4A, PLCB3, PLCD3, PLEC, PLEK2, PLIN3, PLOD1, PLOD3, PLP2, PLRG1, PLS1, PLS3, PMVK, PNP, POF1B, POFUT2, POLDIP2, POLR1A, POLR1C, POLR2A, POLR2B,
POLR2E, PPA1, PPIA, PPIB, PPIH, PPIL1, PPL, PPP1CA, PPP1CB, PPP1CC, PPP1R12A, PPP1R9B, PPP2CA, PPP2CB, PPP2R1A, PPP2R1B, PPP2R2A, PPP2R2B, PPP2R2D, PPP2R5D, PPP2R5E, PPP3CA, PPP3CB, PPP3R1, PPP4C,
PPP6R3, PPT1, PRDX2, PRDX3, PRDX4, PRDX5, PRDX6, PRH2, PRKAA1, PRKAA2, PRKAB1, PRKAB2, PRKACA, PRKAG1, PRKAG2, PRKAR1A, PRKAR1B, PRKAR2A, PRKCA, PRKCD, PRKCI, PRKCSH, PRKCZ, PRKDC, PRKN,
PRMT1, PRMT5, PRPF19, PRPF3, PRPF38B, PRPF39, PRPF4, PRPF40A, PRPF6, PRPF8, PRPH, PRPS2, PRRC2C, PRSS1, PRXL2A, PSD4, PSIP1, PSMA1, PSMA2, PSMA3, PSMA4, PSMA5, PSMA6, PSMA7, PSMB1,
PSMB2, PSMB3, PSMB4, PSMB5, PSMB6, PSMB7, PSMC1, PSMC2, PSMC3, PSMC4, PSMC5, PSMC6, PSMD1, PSMD11, PSMD12, PSMD13, PSMD2, PSMD3, PSMD4, PSMD6, PSME3, PSPC1, PTBP1, PTEN, PTER,
PTGES3, PTK2B, PTPN11, PTPN23, PTS, PUF60, PUM1, PURA, PUS1, PWP1, PXN, PYCR1, PYCR2, PYGB, PYGL, QARS, QDPR, QKI, QPCT, QPCTL, R3HCC1, RAB10, RAB11A, RAB11B, RAB11FIP5,
RAB14, RAB15, RAB18, RAB1A, RAB33B, RAB35, RAB39A, RAB3C, RAB3GAP2, RAB5B, RAB5C, RAB7A, RAC1, RAC2, RACGAP1, RACK1, RAD23A, RAD50, RAD52, RAE1, RAI14, RALA, RALY, RAN, RANBP2,
RANBP6, RANGAP1, RAP1A, RAP1B, RAP2B, RAP2C, RARS1, RASSF1, RASSF5, RAVER1, RBBP4, RBBP6, RBBP7, RBM10, RBM12B, RBM14, RBM15, RBM15B, RBM22, RBM25, RBM28, RBM3, RBM34, RBM39, RBM4,
RBM4B, RBM7, RBMX, RBMXL1, RBMXL2, RCBTB1, RCC1, RCC2, RCN2, RDX, RECQL4, RFC1, RFC2, RFC4, RFC5, RIPK3, RNH1, RNMT, RNPS1, RO60, ROCK2, RPA1, RPA2, RPA3, RPF2,
RPL10, RPL10A, RPL10L, RPL11, RPL12, RPL13, RPL13A, RPL14, RPL15, RPL17, RPL18, RPL18A, RPL19, RPL21, RPL22, RPL23, RPL23A, RPL24, RPL26, RPL26L1, RPL27, RPL27A, RPL28, RPL3, RPL30,
RPL31, RPL32, RPL34, RPL35, RPL35A, RPL36, RPL37A, RPL38, RPL4, RPL5, RPL6, RPL7, RPL7A, RPL7L1, RPL8, RPLP0, RPLP1, RPLP2, RPN1, RPN2, RPS10, RPS10P5, RPS11, RPS12, RPS13,
RPS14, RPS15A, RPS16, RPS17, RPS18, RPS19, RPS2, RPS20, RPS21, RPS23, RPS24, RPS25, RPS26, RPS27, RPS27L, RPS28, RPS29, RPS3, RPS3A, RPS4X, RPS5, RPS6, RPS6KA1, RPS6KA3, RPS6KA4,
RPS6KA6, RPS7, RPS8, RPS9, RPSA, RPTN, RRBP1, RRP1, RRS1, RSL1D1, RSU1, RTCB, RTRAF, RUVBL1, RUVBL2, S100A11, S100A16, S100A6, S100A7, S100A8, S100A9, SACK1H, SAFB, SAFB2, SAMHD1,
SARNP, SARS1, SCIN, SCP2, SCRIB, SDCBP, SDHA, SDHB, SEC13, SEC16A, SEC22B, SEC23A, SEC23B, SEC24A, SEC24B, SEC24C, SEC31A, SEC61A1, SEC61B, SEPTIN11, SEPTIN2, SEPTIN7, SEPTIN9, SERBP1, SERPINA12,
SERPINB1, SERPINB12, SERPINB13, SERPINB2, SERPINB3, SERPINB4, SERPINB6, SERPINH1, SERTAD4, SESN1, SESN2, SET, SF1, SF3A1, SF3B1, SF3B2, SF3B3, SF3B4, SFN, SFPQ, SGO2, SGPL1, SGTA, SH2D1B, SH3BGRL2,
SHC1, SHMT1, SHMT2, SIK2, SIK3, SIN3A, SKA1, SKA2, SKA3, SKP1, SLC16A1, SLC25A1, SLC25A10, SLC25A13, SLC25A22, SLC25A3, SLC25A4, SLC25A5, SLC25A6, SLC2A1, SLC3A2, SLC5A3, SLK, SMARCA4, SMARCA5,
SMARCB1, SMARCC1, SMARCC2, SMARCD1, SMC1A, SMC2, SMC4, SMCHD1, SMG1, SMN2, SMU1, SMYD3, SNAP29, SNCA, SNRNP200, SNRNP27, SNRNP40, SNRNP70, SNRPA, SNRPA1, SNRPB, SNRPB2, SNRPC, SNRPD1, SNRPD2,
SNRPD3, SNRPE, SNRPF, SNRPG, SNU13, SNX2, SNX3, SOD1, SOS1, SPAG17, SPATA24, SPATA7, SPECC1, SPECC1L, SPR, SPRR1A, SPRR1B, SPTAN1, SPTBN1, SQOR, SQSTM1, SRI, SRM, SRP14, SRP68,
SRP72, SRP9, SRPK1, SRPX, SRRM2, SRRT, SRSF1, SRSF10, SRSF11, SRSF2, SRSF3, SRSF4, SRSF5, SRSF6, SRSF7, SRSF9, SRXN1, SSB, SSBP1, SSR4, SSRP1, ST13P4, STARD10, STAT1, STAT3,
STAT5B, STAU1, STBD1, STIP1, STK10, STK3, STK33, STK4, STMN1, STOM, STON2, STRAP, STRBP, STRN, STRN3, STXBP1, SUB1, SUCLA2, SUGP2, SUMO2, SUPT16H, SURF4, SUZ12, SVIL, SVOPL,
SYK, SYN2, SYNCRIP, SYNE1, SYNPO, TAF15, TAGLN2, TALDO1, TANK, TAOK2, TARDBP, TARS1, TBC1D15, TBC1D2B, TBK1, TBKBP1, TCERG1, TCP1, TECR, TEFM, TENM3, TERF1, TEX10, TF, TFAM,
TFG, TFRC, TGM1, TGM3, THBS1, THOC2, THOC6, THRAP3, TIA1, TIAL1, TIMM44, TIMM50, TIPIN, TIPRL, TKFC, TKT, TLN1, TMC1, TMED10, TMED2, TMED9, TMEM160, TMOD3, TMPO, TMX1,
TNIK, TNK1, TNK2, TNPO1, TNPO2, TNRC6A, TNRC6B, TOMM34, TOP1, TP53BP1, TP53I3, TPI1, TPM1, TPM2, TPM3, TPR, TPT1, TRA2A, TRADD, TRAP1, TRAPPC3, TRIM21, TRIM25, TRIM28, TRIM41,
TRIM45, TRIO, TSLIG3A, TSLIG3B, TSR1, TSR2, TTBK2, TTC39B, TTC9C, TTLL12, TTN, TUBA1A, TUBA1B, TUBA1C, TUBA3C, TUBA4A, TUBA4B, TUBB, TUBB1, TUBB2A, TUBB2B, TUBB3, TUBB4A, TUBB4B, TUBB6,
TUBB8, TUFM, TUT4, TWF2, TXN, TYMS, U2AF1, U2AF2, U2SURP, UACA, UBA1, UBA5, UBA52, UBAP2L, UBB, UBC, UBE2H, UBE2K, UBE2L3, UBE2M, UBE2N, UBE2NL, UBE2O, UBE2V1, UBE3A,
UBE3B, UBL4A, UBL5, UBQLN1, UBR4, UBXN1, UCHL1, UCHL5, UCK2, UGDH, ULK3, UNC45A, UNC80, UPF1, URM1, USP19, USP5, USP9X, UTRN, VAC14, VAMP2, VAMP8, VAPA, VAPB, VARS1,
VASP, VAV2, VAV3, VCAM1, VCL, VCP, VDAC1, VDAC2, VHL, VIM, VPS35, VPS45, VPS54, VSIG8, VSNL1, VTA1, VTN, WBP2, WDFY3, WDR1, WDR11, WDR45B, WDR48, WDR5, WDR62,
WDR77, XPNPEP3, XPO1, XPO5, XPO7, XPOT, XRCC5, XRCC6, XRN2, YAE1, YAP1, YBEY, YBX1, YBX3, YLPM1, YTHDC2, YTHDF2, YWHAB, YWHAE, YWHAG, YWHAQ, YWHAZ, ZC3H4, ZC3HAV1, ZC3HAV1L,
ZCCHC8, ZFR, ZNF207, ZNF326, ZNF510, ZNF638, ZNFX1, ZW10, ZYX

Link: http://www.ncbi.nlm.nih.gov/gene/5052
